Organism: Homo sapiens
Source: Enrichr library CM4AI U2OS Protein Localization Assemblies
Set type: subunits of a protein complex or assembly
Resource: https://cm4ai.org/

Genes (16):
- CSDC2 (cold shock domain containing C2)
- IER2 (immediate early response 2)
- IER5 (immediate early response 5)
- LIMD1 (LIM domain containing 1)
- MAST4 (microtubule associated serine/threonine kinase family member 4)
- PABIR1 (PP2A Aalpha (PPP2R1A) and B55A (PPP2R2A) interacting phosphatase regulator 1)
- PPP2R3B (protein phosphatase 2 regulatory subunit B''beta)
- PRR14 (proline rich 14)
- RBM7 (RNA binding motif protein 7)
- SERTAD2 (SERTA domain containing 2)
- SERTAD4 (SERTA domain containing 4)
- SET (SET nuclear proto-oncogene)
- SGO1 (shugoshin 1)
- SIK2 (salt inducible kinase 2)
- ZCCHC8 (zinc finger CCHC-type containing 8)
- ZNF462 (zinc finger protein 462)

Gene set: REGULATION OF GENE EXPRESSION AND CELL CYCLE PROGRESSION
